peptidyl-cysteine deglycation (GO:0036526)
Homo sapiens, miEAA, GO Annotations indirect mature

microRNAs (12):
- hsa-miR-135b-3p
- hsa-miR-203a-3p
- hsa-miR-222-3p
- hsa-miR-26b-5p
- hsa-miR-3674
- hsa-miR-3929
- hsa-miR-4438
- hsa-miR-4478
- hsa-miR-5680
- hsa-miR-6806-5p
- hsa-miR-92a-3p
- hsa-miR-92b-3p
